Gene list: PMC7510352 F1
Species: Homo sapiens
Database: Enrichr library PFOCR Pathways 2023
Study: PMC7510352
Set type: genes read from a pathway figure of a published paper
Resource: https://pfocr.wikipathways.org/

Genes (13):
PDGFRA, BCL2L1, BAD, SMAD1, PDGFD, PDGFB, STAT3, PDGFC, MMP2, MYC, GRB2, VEGFA, PDGFRB
